Organism: Homo sapiens
Source: Human Phenotype Ontology gene annotations

Genes with this phenotype in their diseases (2):
- LYST (lysosomal trafficking regulator): Chédiak-Higashi syndrome (ORPHA:167, frequent)
- RAC2 (Rac family small GTPase 2): Infantile LAD-like disease due to RAC2 deficiency (ORPHA:183707, very frequent)

Genes in whose patients this phenotype was looked for and not seen (1):
- SPINK5 (serine peptidase inhibitor Kazal type 5): Netherton syndrome (OMIM:256500, 0/2)

Further genes annotated to more specific terms (14):
- CEBPE (CCAAT enhancer binding protein epsilon)
- CYBA (cytochrome b-245 alpha chain)
- CYBB (cytochrome b-245 beta chain)
- CYBC1 (cytochrome b-245 chaperone 1)
- DNAJC21 (DnaJ heat shock protein family (Hsp40) member C21)
- EFL1 (elongation factor like GTPase 1)
- GPI (glucose-6-phosphate isomerase)
- IRF8 (interferon regulatory factor 8)
- LCP2 (lymphocyte cytosolic protein 2)
- NCF1 (neutrophil cytosolic factor 1)
- NCF2 (neutrophil cytosolic factor 2)
- PMM2 (phosphomannomutase 2)
- SBDS (SBDS ribosome maturation factor)
- SLC35C1 (solute carrier family 35 member C1)

Phenotype: Abnormal neutrophil physiology
Any functional abnormality of neutrophils.
Identifier: HP:0011990
Synonyms: Abnormality of neutrophil physiology
Parent terms: is a Abnormality of neutrophils; is a Abnormal leukocyte physiology
Child terms with annotated genes: Decreased neutrophil oxidative burst (8); Reduction of neutrophil motility (8); Impaired neutrophil bactericidal activity (3)
